Relations of Homo sapiens NINL in curated interaction databases, through Pathway Commons

NINL interacts with A2ML1 (BioGRID) [PMID 26485645]; ABCF1 (BioGRID) [PMID 28718761]; ABLIM1 (IntAct/BioGRID) [PMID 26638075]; ACAD11 (BioGRID) [PMID 26485645]; ACE (BioGRID) [PMID 28718761]; ACTR10 (BioGRID) [PMID 26485645]; ACTR1A (BioGRID) [PMID 26485645, 28718761]; ACTR1B (BioGRID) [PMID 26485645]; AGO2 (BioGRID) [PMID 28718761]; AGO3 (BioGRID) [PMID 28718761]; AHI1 (IntAct/BioGRID) [PMID 26485645, 27173435]; AIFM1 (BioGRID) [PMID 26485645]; AKAP17A (IntAct/BioGRID) [PMID 16189514]; ALDH3A2 (IntAct/BioGRID) [PMID 26638075]; ALMS1 (BioGRID) [PMID 28718761]; ANAPC2 (BioGRID) [PMID 17403670]; ANKHD1 (IntAct/BioGRID) [PMID 26638075]; ANKRD26 (BioGRID) [PMID 28718761]; ANP32A (BioGRID) [PMID 26485645]; ANP32B (BioGRID) [PMID 26485645]; ANXA1 (BioGRID) [PMID 26485645]; APEX2 (IntAct/BioGRID) [PMID 16189514]; ARF3 (BioGRID) [PMID 26485645]; ARHGAP21 (IntAct/BioGRID) [PMID 26638075, 28718761]; ARL6IP4 (BioGRID) [PMID 28718761].
NINL interacts with ARRB2 (IntAct/BioGRID) [PMID 26638075]; ATAD3B (BioGRID) [PMID 26485645]; ATF1 (BioGRID) [PMID 26485645]; AURKB (BioGRID) [PMID 20864540]; BAG2 (BioGRID) [PMID 26485645]; BCR (IntAct/BioGRID) [PMID 26638075]; BLTP1 (BioGRID) [PMID 26485645]; BMP2K (BioGRID) [PMID 28718761]; BPIFA1 (BioGRID) [PMID 26485645]; BRCA1 (BioGRID) [PMID 19509300]; BRCA2 (BioGRID) [PMID 28718761]; BRSK1 (IntAct/BioGRID) [PMID 32707033]; C1orf198 (IntAct/BioGRID) [PMID 26638075]; CA2 (BioGRID) [PMID 26485645]; CALML5 (BioGRID) [PMID 26485645]; CAMK2A (IntAct/BioGRID) [PMID 26485645, 27173435]; CAMK2B (IntAct/BioGRID) [PMID 26638075]; CAMK2D (BioGRID) [PMID 26485645]; CAMK2G (BioGRID) [PMID 26485645]; CAMSAP1 (IntAct/BioGRID) [PMID 26638075, 28718761]; CAMSAP2 (IntAct/BioGRID) [PMID 26638075, 28718761]; CAMSAP3 (IntAct/BioGRID) [PMID 26638075, 28718761]; CAP1 (BioGRID) [PMID 26485645]; CAPZA1 (BioGRID) [PMID 26485645]; CAPZA2 (BioGRID) [PMID 26485645].
NINL interacts with CAPZB (BioGRID) [PMID 26485645]; CBX1 (IntAct) [PMID 21888893]; CBY2 (IntAct/BioGRID) [PMID 16189514]; CC2D1A (IntAct/BioGRID) [PMID 26638075, 28718761]; CC2D2A (BioGRID) [PMID 26485645]; CCAR2 (BioGRID) [PMID 26485645]; CCDC112 (IntAct/BioGRID) [PMID 26638075]; CCDC138 (IntAct/BioGRID) [PMID 26638075]; CCDC14 (IntAct/BioGRID) [PMID 26638075, 28718761]; CCDC146 (IntAct/BioGRID) [PMID 25416956]; CCDC172 (IntAct/BioGRID) [PMID 28514442, 33961781]; CCDC22 (IntAct/BioGRID) [PMID 26638075]; CCDC33 (IntAct/BioGRID) [PMID 16189514]; CCDC57 (BioGRID) [PMID 28718761]; CCDC66 (IntAct/BioGRID) [PMID 26638075]; CCDC77 (IntAct/BioGRID) [PMID 26638075, 28718761]; CCDC85C (IntAct/BioGRID) [PMID 26638075, 28718761]; CCDC88C (BioGRID) [PMID 28718761]; CCHCR1 (IntAct/BioGRID) [PMID 25416956, 26638075, 28718761]; CCP110 (IntAct/BioGRID) [PMID 26638075]; CDC20 (BioGRID) [PMID 17403670]; CDC27 (BioGRID) [PMID 17403670]; CENPE (BioGRID) [PMID 28718761]; CENPJ (IntAct/BioGRID) [PMID 26638075, 28718761]; CEP128 (IntAct/BioGRID) [PMID 26638075, 28718761].
NINL interacts with CEP131 (IntAct/BioGRID) [PMID 26638075]; CEP152 (BioGRID) [PMID 28718761]; CEP162 (IntAct/BioGRID) [PMID 26638075, 28718761]; CEP170 (IntAct/BioGRID) [PMID 26638075]; CEP170B (IntAct/BioGRID) [PMID 26638075]; CEP192 (IntAct/BioGRID) [PMID 26638075, 28718761]; CEP20 (BioGRID) [PMID 28718761]; CEP250 (BioGRID) [PMID 23443559]; CEP290 (BioGRID) [PMID 28718761]; CEP295 (IntAct/BioGRID) [PMID 26638075, 28718761]; CEP350 (IntAct/BioGRID) [PMID 26638075]; CEP43 (IntAct/BioGRID) [PMID 26638075]; CEP55 (IntAct/BioGRID) [PMID 26638075, 28718761]; CEP85 (IntAct/BioGRID) [PMID 26638075]; CEP89 (IntAct/BioGRID) [PMID 26638075]; CEP95 (IntAct/BioGRID) [PMID 26638075, 28718761]; CEP97 (IntAct/BioGRID) [PMID 26638075, 28718761]; CFL1 (BioGRID) [PMID 26485645]; CGNL1 (BioGRID) [PMID 28718761]; CIITA (BioGRID) [PMID 26485645]; CKAP2 (IntAct/BioGRID) [PMID 26638075, 28718761]; CKAP5 (IntAct/BioGRID) [PMID 26638075]; CLEC1B (IntAct/BioGRID) [PMID 16189514]; CLIP1 (BioGRID) [PMID 26485645]; CLTC (BioGRID) [PMID 26485645].
NINL interacts with CNKSR3 (BioGRID) [PMID 28718761]; CNOT1 (IntAct/BioGRID) [PMID 26638075, 28718761]; CNOT10 (IntAct/BioGRID) [PMID 26638075]; CNOT3 (IntAct/BioGRID) [PMID 26638075]; CNOT9 (IntAct/BioGRID) [PMID 26638075]; CNTLN (BioGRID) [PMID 28718761]; COBL (BioGRID) [PMID 28718761]; COMMD2 (IntAct/BioGRID) [PMID 26638075]; CRKL (IntAct/BioGRID) [PMID 26638075]; CSNK1A1 (BioGRID) [PMID 28718761]; CSPP1 (IntAct/BioGRID) [PMID 26638075]; CST6 (BioGRID) [PMID 26485645]; CYLD (IntAct/BioGRID) [PMID 26638075, 28718761]; DAPK3 (IntAct/BioGRID) [PMID 26638075]; DCAF7 (IntAct/BioGRID) [PMID 26638075]; DCP1B (IntAct/BioGRID) [PMID 26638075]; DCTN1 (IntAct/BioGRID) [PMID 26485645, 27173435, 28718761]; DCTN2 (IntAct/BioGRID) [PMID 26485645, 27173435]; DCTN3 (BioGRID) [PMID 26485645]; DCTN4 (BioGRID) [PMID 26485645]; DCTN5 (IntAct/BioGRID) [PMID 16189514, 26485645]; DCTN6 (BioGRID) [PMID 26485645]; DDB1 (BioGRID) [PMID 26485645]; DHX35 (IntAct/BioGRID) [PMID 26638075]; DIAPH3 (IntAct/BioGRID) [PMID 26638075].
NINL interacts with DISC1 (IntAct) [PMID 31413325]; DKC1 (BioGRID) [PMID 28718761]; DLG5 (IntAct/BioGRID) [PMID 26638075]; DMBT1 (BioGRID) [PMID 26485645]; DNAH1 (BioGRID) [PMID 26485645]; DNMBP (IntAct/BioGRID) [PMID 26638075]; DSP (IntAct/BioGRID) [PMID 26638075, 28718761]; DYNC1H1 (IntAct/BioGRID) [PMID 26485645, 26638075, 28718761]; DYNC1I2 (BioGRID) [PMID 26485645, 28718761]; DYNC1LI1 (IntAct/BioGRID) [PMID 26485645, 26638075, 28718761]; DYNC1LI2 (IntAct/BioGRID) [PMID 26485645, 26638075, 28718761]; DYNC2H1 (BioGRID) [PMID 26485645]; DYNLRB1 (BioGRID) [PMID 26485645]; DYRK1A (BioGRID) [PMID 28718761]; EIF4A1 (BioGRID) [PMID 26485645]; EIF4E2 (BioGRID) [PMID 28718761]; EIF4ENIF1 (IntAct/BioGRID) [PMID 26638075]; ELOA (IntAct/BioGRID) [PMID 16189514]; ELOB (BioGRID) [PMID 26485645]; ENTR1 (IntAct/BioGRID) [PMID 26638075]; ERBB2 (IntAct/BioGRID) [PMID 31980649]; ERC1 (IntAct/BioGRID) [PMID 26638075]; ERVK3-1 (BioGRID) [PMID 26638075]; EWSR1 (IntAct/BioGRID) [PMID 16189514]; EZH2 (IntAct/BioGRID) [PMID 16169070].
NINL interacts with FAM107A (IntAct/BioGRID) [PMID 16189514]; FAM161A (IntAct/BioGRID) [PMID 25416956]; FAM184A (BioGRID) [PMID 28718761]; FAM83H (IntAct/BioGRID) [PMID 26638075, 28718761]; FAM9C (BioGRID) [PMID 33961781]; FHIP1A (IntAct) [PMID 34882091]; FOXK1 (BioGRID) [PMID 26485645]; FUS (BioGRID) [PMID 26485645]; FZR1 (BioGRID) [PMID 17403670]; GAN (BioGRID) [PMID 26460568]; GCC1 (IntAct/BioGRID) [PMID 16189514]; GGA2 (BioGRID) [PMID 28718761]; GIGYF1 (IntAct/BioGRID) [PMID 26638075]; GIGYF2 (IntAct/BioGRID) [PMID 26638075, 28718761]; GIT1 (BioGRID) [PMID 28718761]; GNPAT (BioGRID) [PMID 26485645]; GPATCH1 (IntAct/BioGRID) [PMID 26638075]; GPBP1 (BioGRID) [PMID 28718761]; GPKOW (IntAct/BioGRID) [PMID 16189514]; GPS2 (IntAct/BioGRID) [PMID 26638075]; GRPEL1 (BioGRID) [PMID 26485645]; GSE1 (IntAct/BioGRID) [PMID 26638075]; GSTP1 (BioGRID) [PMID 26485645]; GTSE1 (IntAct/BioGRID) [PMID 26638075, 28718761]; H2BC12 (BioGRID) [PMID 26485645].
NINL interacts with H2BC5 (BioGRID) [PMID 26485645]; H4C1 (BioGRID) [PMID 28718761]; H4C11 (BioGRID) [PMID 28718761]; H4C12 (BioGRID) [PMID 28718761]; H4C13 (BioGRID) [PMID 28718761]; H4C14 (BioGRID) [PMID 28718761]; H4C15 (BioGRID) [PMID 28718761]; H4C16 (BioGRID) [PMID 28718761]; H4C2 (BioGRID) [PMID 28718761]; H4C3 (BioGRID) [PMID 28718761]; H4C4 (BioGRID) [PMID 28718761]; H4C5 (BioGRID) [PMID 28718761]; H4C6 (BioGRID) [PMID 28718761]; H4C8 (BioGRID) [PMID 28718761]; H4C9 (BioGRID) [PMID 28718761]; HAUS1 (IntAct/BioGRID) [PMID 25416956]; HAUS2 (IntAct/BioGRID) [PMID 26638075]; HAUS5 (IntAct/BioGRID) [PMID 26638075]; HAUS6 (IntAct/BioGRID) [PMID 26638075, 28718761]; HAUS7 (IntAct/BioGRID) [PMID 26638075]; HAUS8 (BioGRID) [PMID 28718761]; HDAC3 (IntAct/BioGRID) [PMID 26638075, 28718761]; HNRNPD (BioGRID) [PMID 26485645]; HNRNPH2 (BioGRID) [PMID 28718761]; HOMER3 (BioGRID) [PMID 26485645].
NINL interacts with HSPA1A (IntAct/BioGRID) [PMID 26638075]; HSPA1B (BioGRID) [PMID 26638075]; HSPA1L (IntAct/BioGRID) [PMID 26638075]; HSPA2 (BioGRID) [PMID 26485645]; HSPA4 (BioGRID) [PMID 26485645]; HSPA7 (BioGRID) [PMID 26638075]; HSPE1 (BioGRID) [PMID 26485645]; HTT (BioGRID) [PMID 26485645]; HUWE1 (BioGRID) [PMID 26485645]; IFT74 (IntAct/BioGRID) [PMID 26638075, 28718761]; IFT81 (IntAct/BioGRID) [PMID 26638075, 28718761]; IGLC2 (BioGRID) [PMID 26485645]; IQCC (BioGRID) [PMID 28718761]; IQGAP1 (BioGRID) [PMID 26485645]; IQGAP3 (BioGRID) [PMID 26485645]; IRS4 (BioGRID) [PMID 26485645]; ITSN2 (IntAct/BioGRID) [PMID 26638075]; JADE3 (BioGRID) [PMID 28718761]; JCHAIN (BioGRID) [PMID 26485645]; JUN (BioGRID) [PMID 26485645]; JUNB (IntAct/BioGRID) [PMID 16189514]; KANK2 (IntAct/BioGRID) [PMID 26638075]; KANSL1 (IntAct/BioGRID) [PMID 16189514]; KAT5 (IntAct/BioGRID) [PMID 25416956]; KAT7 (IntAct/BioGRID) [PMID 16189514, 31515488].
NINL interacts with KHSRP (BioGRID) [PMID 26485645]; KIAA0753 (IntAct/BioGRID) [PMID 26638075]; KIAA1217 (IntAct/BioGRID) [PMID 26638075, 28718761]; KIAA1671 (IntAct/BioGRID) [PMID 26638075, 28718761]; KIF11 (BioGRID) [PMID 26485645]; KIF14 (IntAct/BioGRID) [PMID 26638075, 28718761]; KIF1B (IntAct/BioGRID) [PMID 26638075, 28718761]; KIF7 (IntAct/BioGRID) [PMID 26638075, 28718761]; KIZ (BioGRID) [PMID 28718761]; KRT1 (BioGRID) [PMID 25910212]; KRT19 (BioGRID) [PMID 26485645]; KRT8 (BioGRID) [PMID 26485645]; L3MBTL4 (IntAct/BioGRID) [PMID 25416956]; LACRT (BioGRID) [PMID 26485645]; LATS1 (IntAct/BioGRID) [PMID 26638075]; LATS2 (BioGRID) [PMID 24255178]; LCA5 (BioGRID) [PMID 28718761]; LCN1 (BioGRID) [PMID 26485645]; LIMD1 (BioGRID) [PMID 28718761]; LMNA (BioGRID) [PMID 26485645]; LMO7 (IntAct/BioGRID) [PMID 26638075]; LPP (IntAct/BioGRID) [PMID 26638075]; LRPPRC (BioGRID) [PMID 26485645]; LRRC39 (IntAct/BioGRID) [PMID 26186194, 28514442, 33961781]; LRSAM1 (IntAct/BioGRID) [PMID 16169070].
NINL interacts with LTBP1 (BioGRID) [PMID 26485645]; LTF (BioGRID) [PMID 26485645]; LUZP1 (IntAct/BioGRID) [PMID 26638075, 28718761]; LYZ (BioGRID) [PMID 26485645]; LZTS2 (IntAct/BioGRID) [PMID 16189514, 26638075]; LZTS3 (IntAct/BioGRID) [PMID 26638075]; MAD1L1 (IntAct/BioGRID) [PMID 16189514]; MAML1 (BioGRID) [PMID 28718761]; MAP7D3 (IntAct/BioGRID) [PMID 26485645, 26638075, 28718761]; MAST4 (BioGRID) [PMID 28718761]; MBIP (IntAct/BioGRID) [PMID 16189514]; MCM10 (IntAct/BioGRID) [PMID 16189514, 26638075]; MEIOC (BioGRID) [PMID 28718761]; MICAL3 (IntAct/BioGRID) [PMID 26485645, 26638075, 27528609, 28718761]; MIPOL1 (BioGRID) [PMID 26485645]; MIS18A (IntAct/BioGRID) [PMID 26638075]; MIS18BP1 (IntAct/BioGRID) [PMID 26638075, 28718761]; MPHOSPH9 (IntAct/BioGRID) [PMID 26638075, 28718761]; MRPS16 (BioGRID) [PMID 26485645]; MRPS17 (BioGRID) [PMID 26485645]; MRPS18B (BioGRID) [PMID 26485645]; MRPS22 (BioGRID) [PMID 26485645]; MRPS25 (BioGRID) [PMID 26485645]; MRPS26 (BioGRID) [PMID 26485645]; MRPS27 (BioGRID) [PMID 26485645].
NINL interacts with MRPS34 (IntAct/BioGRID) [PMID 26485645, 28514442, 33961781]; MTPAP (BioGRID) [PMID 26485645]; MTUS1 (IntAct/BioGRID) [PMID 26638075, 28718761]; MYL12B (BioGRID) [PMID 26485645]; MYL6 (BioGRID) [PMID 26485645]; MYO5A (BioGRID) [PMID 26485645]; MZT2A (IntAct/BioGRID) [PMID 26638075]; MZT2B (BioGRID) [PMID 28718761]; NACA (BioGRID) [PMID 26485645]; NAP1L1 (BioGRID) [PMID 26485645]; NASP (BioGRID) [PMID 26485645]; NCAPD3 (BioGRID) [PMID 26485645]; NCKAP5L (IntAct/BioGRID) [PMID 26638075, 28718761]; NCOR1 (IntAct/BioGRID) [PMID 26638075, 28718761]; NDE1 (BioGRID) [PMID 28718761]; NDEL1 (IntAct/BioGRID) [PMID 26638075]; NEDD1 (IntAct/BioGRID) [PMID 26638075, 28718761]; NKAP (IntAct/BioGRID) [PMID 26485645, 28514442, 28718761]; NME2 (BioGRID) [PMID 26485645]; NME7 (IntAct/BioGRID) [PMID 26638075]; NONO (BioGRID) [PMID 26485645]; ODF2 (BioGRID) [PMID 28718761]; ODF2L (BioGRID) [PMID 28718761]; OFD1 (IntAct/BioGRID) [PMID 26638075, 28718761]; PAFAH1B1 (BioGRID) [PMID 26485645].
NINL interacts with PALLD (IntAct/BioGRID) [PMID 26638075]; PALS1 (IntAct/BioGRID) [PMID 26638075]; PAN3 (BioGRID) [PMID 28718761]; PARK7 (BioGRID) [PMID 26485645]; PASK (BioGRID) [PMID 26485645]; PCM1 (IntAct/BioGRID) [PMID 26638075]; PCNA (BioGRID) [PMID 26485645]; PCNT (BioGRID) [PMID 28718761]; PDLIM7 (IntAct/BioGRID) [PMID 26638075]; PDZD11 (IntAct/BioGRID) [PMID 26638075]; PGAM5 (BioGRID) [PMID 26485645]; PHB1 (BioGRID) [PMID 26485645]; PIBF1 (BioGRID) [PMID 28718761]; PIGR (BioGRID) [PMID 26485645]; PIK3C2A (IntAct/BioGRID) [PMID 26638075]; PIK3R2 (BioGRID) [PMID 26485645]; PIP (BioGRID) [PMID 26485645]; PKP4 (BioGRID) [PMID 28718761]; PLEKHA7 (IntAct/BioGRID) [PMID 26638075]; PLEKHG1 (IntAct/BioGRID) [PMID 26638075, 28718761]; PLK1 (IntAct/BioGRID) [PMID 12852856, 26638075, 28718761]; PLS3 (BioGRID) [PMID 26485645]; PPIA (BioGRID) [PMID 26485645]; PPP1CA (IntAct/BioGRID) [PMID 26638075]; PPP1R13B (IntAct/BioGRID) [PMID 26638075, 28718761].
NINL interacts with PPP2R5A (BioGRID) [PMID 26485645]; PRKDC (BioGRID) [PMID 26485645]; PROSER3 (IntAct/BioGRID) [PMID 26638075]; PRP4K (BioGRID) [PMID 26485645]; PRPF18 (BioGRID) [PMID 32296183]; PRPF19 (BioGRID) [PMID 26485645]; PRPF3 (BioGRID) [PMID 32296183]; PRR4 (BioGRID) [PMID 26485645]; PRRC2B (IntAct/BioGRID) [PMID 26638075, 28718761]; PSMA1 (BioGRID) [PMID 26485645]; PSMA2 (BioGRID) [PMID 26485645]; PSMA6 (BioGRID) [PMID 26485645]; PSMB1 (BioGRID) [PMID 26485645]; PSMB5 (BioGRID) [PMID 26485645]; PSMB7 (BioGRID) [PMID 26485645]; PSMC1 (BioGRID) [PMID 26485645]; PSMC3 (BioGRID) [PMID 26485645]; PSMD10 (BioGRID) [PMID 26485645]; PSMD11 (BioGRID) [PMID 26485645]; PSMD12 (BioGRID) [PMID 26485645]; PTPN13 (IntAct/BioGRID) [PMID 26638075]; RACK1 (BioGRID) [PMID 26485645]; RAD51 (BioGRID) [PMID 26485645]; RANBP1 (BioGRID) [PMID 26485645]; RASSF7 (BioGRID) [PMID 28718761].
NINL interacts with RASSF8 (IntAct/BioGRID) [PMID 26638075]; RAVER1 (IntAct/BioGRID) [PMID 26638075, 28718761]; RBBP7 (BioGRID) [PMID 26485645]; RBM39 (BioGRID) [PMID 28718761]; RBM41 (IntAct/BioGRID) [PMID 25416956]; RBSN (IntAct/BioGRID) [PMID 26638075]; RCN2 (BioGRID) [PMID 26485645]; RCOR1 (IntAct/BioGRID) [PMID 26638075]; RCOR3 (IntAct/BioGRID) [PMID 16189514, 25416956]; RET (BioGRID) [PMID 26638075]; RGS2 (IntAct/BioGRID) [PMID 16189514, 28514442, 33961781]; RIBC2 (IntAct/BioGRID) [PMID 16189514]; RNF40 (BioGRID) [PMID 32296183]; RPGRIP1L (IntAct/BioGRID) [PMID 26638075, 28718761]; RPL11 (BioGRID) [PMID 26485645]; RPL18 (BioGRID) [PMID 26485645]; RPL19 (BioGRID) [PMID 28718761]; RPL22 (BioGRID) [PMID 26485645]; RPLP2 (BioGRID) [PMID 26485645]; RPRD2 (BioGRID) [PMID 26485645]; RPS12 (BioGRID) [PMID 26485645]; RPS15A (BioGRID) [PMID 26485645]; RPS16 (BioGRID) [PMID 26485645]; RPS20 (BioGRID) [PMID 26485645]; RPS23 (BioGRID) [PMID 26485645].
NINL interacts with SAP18 (BioGRID) [PMID 28718761]; SASS6 (IntAct/BioGRID) [PMID 26638075]; SBSN (BioGRID) [PMID 26485645]; SCLT1 (BioGRID) [PMID 28718761]; SCYL2 (IntAct/BioGRID) [PMID 26638075]; SDCCAG8 (BioGRID) [PMID 28718761]; SFN (BioGRID) [PMID 26485645]; SH2D4A (IntAct/BioGRID) [PMID 25416956]; SH3BP5L (IntAct/BioGRID) [PMID 16189514]; SH3RF1 (IntAct/BioGRID) [PMID 26638075]; SHKBP1 (IntAct/BioGRID) [PMID 26638075]; SIPA1L1 (IntAct/BioGRID) [PMID 26638075]; SIPA1L2 (IntAct/BioGRID) [PMID 26638075]; SIPA1L3 (IntAct/BioGRID) [PMID 26638075, 28718761]; SLC25A11 (BioGRID) [PMID 26485645]; SLC25A3 (BioGRID) [PMID 26485645]; SLC25A6 (BioGRID) [PMID 26485645]; SLPI (BioGRID) [PMID 26485645]; SMC2 (BioGRID) [PMID 26485645]; SMC4 (BioGRID) [PMID 26485645]; SMG7 (IntAct/BioGRID) [PMID 26638075, 28718761]; SMNDC1 (IntAct) [PMID 17353931]; SPAG5 (BioGRID) [PMID 28718761]; SPRR3 (BioGRID) [PMID 26485645]; SSB (BioGRID) [PMID 26485645].
NINL interacts with STIL (BioGRID) [PMID 28718761]; STXBP4 (BioGRID) [PMID 28718761]; SVIL (IntAct/BioGRID) [PMID 26638075]; SYT17 (IntAct/BioGRID) [PMID 16189514]; TANC1 (IntAct/BioGRID) [PMID 26638075, 28718761]; TBC1D4 (BioGRID) [PMID 26485645]; TBK1 (IntAct/BioGRID) [PMID 26638075]; TBL1XR1 (IntAct/BioGRID) [PMID 26638075]; TCEANC (BioGRID) [PMID 16189514]; TCHP (IntAct/BioGRID) [PMID 26638075]; TDP2 (BioGRID) [PMID 26485645]; TDRD3 (IntAct/BioGRID) [PMID 26638075]; TEX9 (BioGRID) [PMID 28718761]; THAP8 (BioGRID) [PMID 33961781]; TKT (BioGRID) [PMID 26485645]; TMEM131 (BioGRID) [PMID 28718761]; TNIK (IntAct) [PMID 31413325]; TNIP1 (IntAct/BioGRID) [PMID 26638075]; TNIP2 (BioGRID) [PMID 27609421]; TNNT1 (IntAct/BioGRID) [PMID 16189514]; TNRC6A (IntAct/BioGRID) [PMID 26638075, 28718761]; TNRC6B (IntAct/BioGRID) [PMID 26638075, 28718761]; TNRC6C (BioGRID) [PMID 28718761]; TOP2A (BioGRID) [PMID 28718761]; TOP3B (BioGRID) [PMID 35748872].
NINL interacts with TP53 (IntAct/BioGRID) [PMID 26638075]; TP53BP2 (IntAct/BioGRID) [PMID 26638075, 28718761]; TPI1 (BioGRID) [PMID 26485645]; TPM2 (IntAct/BioGRID) [PMID 28514442]; TRIM37 (BioGRID) [PMID 28718761]; TROAP (IntAct/BioGRID) [PMID 26638075, 28718761]; TSC1 (IntAct/BioGRID) [PMID 21653829, 28718761]; TSPYL4 (IntAct/BioGRID) [PMID 16189514, 26485645]; TTC17 (BioGRID) [PMID 28718761]; TTC28 (IntAct/BioGRID) [PMID 26638075, 28718761]; TTF2 (IntAct/BioGRID) [PMID 26638075, 28718761]; TTK (IntAct/BioGRID) [PMID 26638075, 28718761]; TTLL5 (BioGRID) [PMID 28718761]; TTN (BioGRID) [PMID 26485645]; TUBA1A (BioGRID) [PMID 26485645]; TUBB2B (BioGRID) [PMID 26485645]; TUBB4A (BioGRID) [PMID 26485645]; TUBB4B (BioGRID) [PMID 26485645]; TUBG1 (BioGRID) [PMID 12852856, 20864540]; TUBGCP2 (IntAct/BioGRID) [PMID 26638075, 28718761]; TUBGCP4 (BioGRID) [PMID 12852856]; TXLNA (IntAct/BioGRID) [PMID 26638075]; TXLNG (IntAct/BioGRID) [PMID 26638075]; UBA1 (BioGRID) [PMID 26485645]; UBC (BioGRID) [PMID 26485645].
NINL interacts with UBR5 (BioGRID) [PMID 26485645]; UQCRH (BioGRID) [PMID 26485645]; USP53 (BioGRID) [PMID 28718761]; USP54 (IntAct/BioGRID) [PMID 26638075, 28718761]; USP7 (BioGRID) [PMID 26485645]; UTP14A (IntAct/BioGRID) [PMID 16189514]; VCPIP1 (BioGRID) [PMID 28718761]; VPS33B (BioGRID) [PMID 28718761]; VPS45 (IntAct/BioGRID) [PMID 26638075]; VPS52 (BioGRID) [PMID 26485645, 28718761]; WDR83 (IntAct/BioGRID) [PMID 26638075]; WHAMMP3 (BioGRID) [PMID 33961781]; XPO1 (BioGRID) [PMID 26485645]; XRCC5 (BioGRID) [PMID 26485645]; XRN1 (IntAct/BioGRID) [PMID 26638075]; YJU2B (IntAct/BioGRID) [PMID 16189514]; YWHAB (BioGRID) [PMID 26485645]; YWHAG (BioGRID) [PMID 26485645]; YWHAH (BioGRID) [PMID 26485645]; ZFC3H1 (IntAct/BioGRID) [PMID 16189514]; ZFHX3 (IntAct/BioGRID) [PMID 16189514]; ZNF250 (IntAct/BioGRID) [PMID 16189514]; ZNF408 (IntAct/BioGRID) [PMID 28514442, 33961781]; ZNF417 (IntAct/BioGRID) [PMID 21516116, 25416956]; ZNF426 (IntAct/BioGRID) [PMID 16189514].
NINL interacts with ZNF598 (IntAct/BioGRID) [PMID 26638075, 28718761]; ZNF646 (IntAct/BioGRID) [PMID 16189514]; ZRANB2 (BioGRID) [PMID 26485645].